# ZNF366 (zinc finger protein 366)

Organism: Homo sapiens
Source: ChEA3, Enrichr query co-occurrence library
Content: the 300 genes that most often appear with the factor in gene lists submitted for enrichment analysis

Co-occurring genes (296):
CXCL10, GIMAP8, PXDN, DYSF, DLEC1, CD93, TGFBR2, DDR2, EPAS1, RGS18, S1PR1, CD34, CDH5, SYNE3, ALOX5AP, HMCN1, CD36, TNS1, MEF2C, CAVIN2, IL7R, TSHZ2, GIMAP4, PRDM1, FLT1,
FGL2, SPARCL1, IRF2BP2, CPED1, ADGRF5, TEK, HOOK2, HLX, TNFSF10, PLPP3, FANCA, HEY1, PCDH18, GIMAP6, FLI1, A2M, ROBO4, ERG, LAPTM5, COLEC12, NCOA3, TIE1, ARHGAP31, AXL, NRP1,
ADCY4, EGR1, EMP1, PTP4A3, RASGRP3, GSN, SULF2, EMCN, STARD13, BHLHE40, AFAP1L1, RIN2, VWF, LRIG1, ENPP2, RUNX1T1, CLEC1A, ZEB2, PTPRB, DPYSL2, CLEC14A, VCAN, THBS1, SASH1, TFEC,
ETS1, TGFBI, SEPSECS, TLR4, ENG, PRKCA, VASH1, GASK1B, TRIO, PCDHGA5, TNS3, NEDD9, KCNMA1, CD163, PLXNC1, SHE, PDK4, NUAK1, TIMP3, TNFRSF1B, ADGRL4, FAT4, SLCO2B1, DCN, PLEK,
SMIM29, MAFB, CD180, DUSP12, TINAGL1, TLL1, CCL2, GBP4, HOOK3, TGM2, SMAD3, AQP1, PLVAP, ABI3, INHBA, MMRN2, SLC8A1, NR3C1, CPA4, KLF4, GIMAP7, LRRC32, ADAM19, FGFR1, EBF1,
OSER1, PTPRM, KLHL7, SLC9A9, DUSP6, NID1, LYZ, BIRC3, KCTD12, SLC1A3, SPTBN1, MS4A6A, PIK3R1, ACVRL1, IFI16, MRTFA, PDE2A, RSAD2, FOS, ABCB1, ABCA8, IFI44L, HHAT, ATP1B1, ANK2,
TGFBR3, LPL, ABCA1, ARID5B, PDGFRB, RGCC, RGL1, CD83, TCF7L2, SYNPO, SELENOP, MERTK, IL6, PIK3CG, CSF1R, CSF2RB, WWTR1, MYC, AHNAK, SERPINB8, LYVE1, PCDHB16, FYN, PCDH12, PLPPR3,
RGS2, SPI1, PARM1, F13A1, DAB2, FYB1, CXCL8, PREX2, CDH19, HECA, PPARG, DHX8, ITGAX, ZFHX3, MYCT1, VCAM1, MGP, IL33, RASSF2, DOCK10, CALCRL, CD69, SRCAP, RNASE1, ATP8B4,
IRF8, GAS7, KLF6, CACNA2D3, KLF9, DHX15, AURKB, IGF1, PTPRE, FBN1, CSF1, NFIA, C3AR1, ARAP3, MTCL1, KDR, PTPRC, RBMS3, ITGA1, EDNRB, NOTCH4, CYP1B1, TBL1XR1, CD44, PTGDS,
SLC7A11, PPFIBP1, NT5E, LCP2, ARHGEF15, AHR, FMO4, PDE4B, ARHGDIB, ITGB3, CYRIA, ZBTB20, VSIR, SOCS3, PRKCSH, COL1A2, CAV1, STARD8, ABI3BP, ITGB5, SH2D3C, SLC12A7, GBP5, GBP2, KMT2C,
PDGFRA, MICAL2, CRISPLD2, POPDC1, SPARC, LRRK2, DEPP1, CDKN1A, ADGRA2, SGK1, COBL, STAB1, SERPINE1, IL15RA, ECE1, CD82, PPP1R16B, RBM47, FGD5, PALLD, ICAM1, MYH10, MYOF, ACTA2, FRMD4A,
PDE4DIP, COL15A1, LDB2, SLIT2, XAF1, KCNJ2, PTGER4, PLA1A, PDCD1LG2, IFIT3, BARD1, CSGALNACT1, ALDH1A2, FBLN5, GPR65, HEG1, MYO1F, IER3, CMKLR1, TTC39B, OAS2
